SIPA1L1 (Homo sapiens): relations recorded in MSigDB transcription factor motif sets

SIPA1L1 has its expression controlled by EN1; FOXO4; IRF1; IRF7; JUN; MEF2A; PITX2; POU3F1.